Organism: Mus musculus
Source: Mouse Genome Informatics, Mammalian Phenotype annotations of single-gene genotypes

Genes whose perturbation gives this phenotype (26):
- Pax3 (paired box 3): Pax3<Sp>/Pax3<Sp> PMID:5912439
- Mctp1 (multiple C2 domains, transmembrane 1): Mctp1<dwnd>/Mctp1<dwnd> PMID:30217595
- Cachd1 (cache domain containing 1): Cachd1<tow>/Cachd1<tow> PMID:34388681; Cachd1<em1Kjn>/Cachd1<em1Kjn> PMID:34388681
- Hmx3 (H6 homeobox 3): Hmx3<tm1Tlu>/Hmx3<tm1Tlu> PMID:9435283; Hmx3<tm2Tlu>/Hmx3<tm2Tlu> PMID:9435283
- Hes5 (hes family bHLH transcription factor 5): Hes5<tm1Fgu>/Hes5<tm1Fgu> PMID:11425898
- Slc26a4 (solute carrier family 26, member 4): Slc26a4<loop>/Slc26a4<loop> PMID:20442411
- Lmx1a (LIM homeobox transcription factor 1 alpha): Lmx1a<bsd>/Lmx1a<bsd> PMID:23226461; Lmx1a<mtl>/Lmx1a<mtl> PMID:23226461
- Tbx10 (T-box 10): Tbx10<Dc>/Tbx10<+> PMID:5297683
- Oc90 (otoconin 90): Oc90<tm1Ywl>/Oc90<tm1Ywl> PMID:17300776
- Eya1 (EYA transcriptional coactivator and phosphatase 1): Eya1<bor>/Eya1<tm1Rilm> PMID:18678597; Eya1<bor>/Eya1<bor> PMID:18678597; Eya1<tm1Rilm>/Eya1<+> PMID:18678597
- Otx1 (orthodenticle homeobox 1): Otx1<jv>/Otx1<jv>
- Six1 (sine oculis-related homeobox 1): Six1<tm1Mair>/Six1<+> PMID:16916509
- Sig (sightless): Sig/Sig
- Mitf (melanogenesis associated transcription factor): Mitf<Mi-wh>/Mitf<Mi-wh> PMID:4392283; Mitf<Mi>/Mitf<Mi> PMID:4392283; Mitf<Mi>/Mitf<+> PMID:4392283
- Fgf3 (fibroblast growth factor 3): Fgf3<tm1Mrc>/Fgf3<tm1Mrc> PMID:17855431; Fgf3<tm1.1Sms>/Fgf3<tm1.1Sms> PMID:17855431
- Sox2 (SRY (sex determining region Y)-box 2): Sox2<tm1Rlb>/Sox2<ysb> PMID:15846349
- Pcdh15 (protocadherin 15): Pcdh15<av-3J>/Pcdh15<av-3J> PMID:15952048; Pcdh15<av-Tg2742Rpw>/Pcdh15<av-Tg2742Rpw> PMID:10430593
- Pax2 (paired box 2): Pax2<tm1Pgr>/Pax2<tm1Pgr> PMID:16916509
- Kcnq1 (potassium voltage-gated channel, subfamily Q, member 1): Kcnq1<tm1Kpfe>/Kcnq1<tm1Kpfe> PMID:11226272
- Hes1 (hes family bHLH transcription factor 1): Hes1<tm1Fgu>/Hes1<tm1Fgu> PMID:11425898
- Dlx5 (distal-less homeobox 5): Dlx5<tm1Levi>/Dlx5<tm1Levi> PMID:12142028
- Phex (phosphate regulating endopeptidase homolog, X-linked): Phex<Hyp-Duk>/Y PMID:18289812
- Otog (otogelin): Otog<tm1Prs>/Otog<tm1Prs> PMID:10655058
- Kit (Kit proto-oncogene receptor tyrosine kinase): Kit<W-v>/Kit<W-v> PMID:5473311
- Tmprss3 (transmembrane protease, serine 3): Tmprss3<m1Ingm>/Tmprss3<m1Ingm> PMID:21454591
- Atp2b2 (ATPase, Ca++ transporting, plasma membrane 2): Atp2b2<wri>/Atp2b2<wri> PMID:10687933; Atp2b2<Elfin>/Atp2b2<Elfin> PMID:21325754

Further genes annotated to more specific terms (23):
- Atf2 (activating transcription factor 2)
- Atg4b (autophagy related 4B, cysteine peptidase)
- Cdh23 (cadherin related 23 (otocadherin))
- Espn (espin)
- Fgf10 (fibroblast growth factor 10)
- Foxi1 (forkhead box I1)
- Gata3 (GATA binding protein 3)
- Gbx2 (gastrulation brain homeobox 2)
- Grxcr1 (glutaredoxin, cysteine rich 1)
- Gy (gyro deletion region)
- Hmx2 (H6 homeobox 2)
- Hoxa1 (homeobox A1)
- Kcne1 (potassium voltage-gated channel, Isk-related subfamily, member 1)
- Kcnj10 (potassium inwardly-rectifying channel, subfamily J, member 10)
- Myo6 (myosin VI)
- Myo7a (myosin VIIA)
- rg
- S1pr2 (sphingosine-1-phosphate receptor 2)
- Shh (sonic hedgehog signaling molecule)
- Slc12a2 (solute carrier family 12, member 2)
- Tmc1 (transmembrane channel-like gene family 1)
- Tmie (transmembrane inner ear)
- Ush1g (USH1 protein network component sans)

Phenotype: abnormal vestibular saccule morphology
any structural anomaly of the smaller of the two sacs in the vestibule
Identifier: MP:0006089
Synonyms: abnormal saccule morphology
Parent terms: is a abnormal otolith organ morphology
Child terms with annotated genes: absent vestibular saccule (7); enlarged vestibular saccule (2); small vestibular saccule (5); vestibular saccular degeneration (8); abnormal vestibular saccular macula morphology (21); abnormal vestibular saccule duct morphology (1); fused vestibular saccule and utricle (1)
